# ML-099

Organism: Homo sapiens
Source: Probes & Drugs

Targets (4):
- NPC1 (NPC intracellular cholesterol transporter 1): biochemical pActivity 6.35
- RAB9A (RAB9A, member RAS oncogene family): biochemical pActivity 6.25
- RORC (RAR related orphan receptor C): biochemical pActivity 4.88
- SMN1 (survival of motor neuron 1, telomeric): biochemical pActivity 6.3
